# HUNK

Organism: Homo sapiens
Source: Harmonizome dataset Pathway Commons Protein-Protein Interactions
Set type: interacting protein
Association: protein-protein associations from low-throughput or high-throughput protein-protein interaction data
Measurement: association by data aggregation

hormonally up-regulated Neu-associated kinase.  (NCBI Entrez Gene Database, 30811)

Genes (108):
AGER, ARAP1, ARHGAP12, ARHGAP20, ASAP1, ASAP2, BCR, CBL, CBLB, CD2AP, CFL1, CSK, CSRP1, CTTN, DIAPH1, DNM1, DNM2, DNM3, DOCK4, DOCK5, EGFR, ELMO2, EPS15L1, ERRFI1, FAU,
FGD6, FRS2, GAB1, GAB2, GAREM1, GAREM2, GIT1, GRB2, HACD3, HGS, HNF4A, IGF2BP1, INPPL1, IRS1, IRS2, IRS4, KHDRBS1, KIRREL1, LIMK1, LNX1, MAP4K3, MAP4K5, MYCBP, NCKAP1, NISCH,
NRF1, ODR4, PIK3AP1, PIK3C2B, PIK3CA, PIK3CB, PIK3R1, PIK3R2, PIK3R3, PLCG1, PPM1B, PPP1CA, PPP1CC, PPP2CA, PPP2R1A, PPP5C, PSTPIP2, PTPN11, PTPN12, PTPN18, PTPRJ, RABEP1, RADIL, RBBP6, SH2D5,
SH3PXD2A, SH3PXD2B, SHC1, SIRPA, SLAIN2, SLC25A13, SLC25A5, SLC25A6, SNX18, SOS1, SOS2, SPINDOC, STAMBP, SYNJ1, TAB1, TEC, TSG101, TTYH2, UBC, VAV3, WASL, WDR44, WDR6, WDR77, WIPF1,
WIPF2, WIPF3, YWHAB, YWHAE, YWHAG, YWHAH, YWHAQ, YWHAZ

Link: http://www.ncbi.nlm.nih.gov/gene/30811
